Organism: Rattus norvegicus
Source: Rat Genome Database disease ontology annotations
Evidence codes: ISO sequence orthology

Genes annotated directly (2):
- Lepr (leptin receptor): ISO from CTD PMID:9537324
- Pou1f1 (POU class 1 homeobox 1): ISO PMID:1302000

Further genes annotated to more specific terms (179):
Abcc3, Agtr1a, Aip, Akr1b1, Alk, Ankrd26, Apc, Aqp2, Aqp3, Arid1b, Ash1l, Avp, Avp<di>, Avpr1b, Avpr2, Bglap, Bmp4, Brca2, Btk, Cc2d2a, Cdh23, Cdk13, Cdkn1a, Cdkn1b, Cdkn1b<we>,
Cdon, Cebpd, Cep290, Chd7, Cisd2, Clcnka, Clu, Cpt2, Crh, Ctnnb1, Cyfip1, Cyp17a1, Cyp19a1, Dicer1, Dmxl2, Dna2, Dnmt1, Dnmt3a, Drd2, Eif2s3, Ep300, Esr2, Fancd2, Fgfr3, Fibp,
Foxa2, Gad1, Gdnf, Gh1, Ghr, Ghrh, Ghrhr, Ghsr, Gigyf1, Gjb2, Gli2, Gli3, Gnai2, Gnas, Gnrh1, Gnrhr, Gpc3, Gpc4, Gpr101, Grk2, Grn, H1f4, Has2, Hesx1, Hid1,
Hnrnpk, Hpca, Hpgd, Hsd3b1, Hsd3b2, Iars2, Igf1, Igfals, Il6st, Kcnq1, Kiss1r, Lama1, Lamb1, Larp7, Lhb, Lhx3, Lhx4, Lhx9, Lig4, Lrsam1, Lztr1, Magel2, Map2k1, Map2k2, Mapt,
Matn4, Med12, Meis1, Men1, Mpo, Msh6, mt-Co1, mt-Nd1, Mthfr, Myc, Nbas, Nlrp3, Nog, Npy5r, Nsd1, Nsmf, Ofd1, Otx2, Pgr, Pitx2, Pkd2, Pmm2, Pnpla3, Polg, Pomc,
Pomt2, Pparg, Prkca, Prl, Prlr, Prop1, Ptchd1, Ptger4, Ptgs2, Ptpn11, Pttg1, Raf1, Rb1, Retsat, Rnf125, Rnf40, Rnpc3, Robo1, Ryr1, Scg5, Scn4a, Scnn1a, Sh3bp2, Shank3, Sirt1,
Slc12a1, Slc4a4, Slc6a3, Slx4, Smarca2, Smpd3, Sox11, Sox3, Spag17, Srd5a1, Srd5a2, Srsf1, Stim1, Stk11, Tbc1d32, Tbce, Tbl1xr1, Tbx19, Tg, Tg<rdw>, Th, Tmem67, Tubb2b, Ube2a, Usp8,
Vsx1, Wfs1, Zfp469, Zfp711

Disease: pituitary gland disease
An endocrine system disease that is located in the pituitary gland.
Identifier: DOID:53
Synonyms: Adenohypophyseal Disease; adenohypophyseal diseases; Anterior Pituitary Disease; anterior pituitary diseases; Hypophyseal Disorder; hypophyseal disorders
Parent terms: is a hypothalamic disease; is a endocrine system disease
Child terms with annotated genes: isolated growth hormone deficiency type IB (2); hyperpituitarism (37); inappropriate ADH syndrome (3); empty sella syndrome (2); necrosis of pituitary (1); Pituitary Neoplasms (37); Pituitary Stalk Interruption Syndrome (20); hypopituitarism (56); diabetes insipidus (44)
